Organism: Homo sapiens
Source: Human Phenotype Ontology gene annotations

Genes with this phenotype in their diseases (1):
- RAC2 (Rac family small GTPase 2): neutrophil immunodeficiency syndrome (OMIM:608203, 1/1)

Phenotype: Urachal cyst
A cyst located along the allantois canal.
Identifier: HP:0012618
Parent terms: is a Abnormality of the urachus
